Gene list: LINC02201
Species: Homo sapiens
Database: Enrichr library lncHUB lncRNA Co-Expression
Set type: genes whose expression correlates most with the named gene across public RNA-seq samples
Resource: https://amp.pharm.mssm.edu/lnchub/

Genes (100):
ACP5, ADAM12, ADAM33, ADAMTS2, AGPAT4, ANGPTL2, BGN, CCN4, CD248, CGB3, CLEC4D, CMTM3, COL16A1, COL1A1, COL5A1, COL5A2, COL6A1, COL6A2, COL6A3, COLGALT1, CPEB1, CTHRC1, CTSK, DDX4, DPT,
EMP3, ERVW-1, FAM124B, FAP, FCER1A, FHAD1, FHL3, GAS1, GPX8, GXYLT2, HHIPL1, HSPA12B, ITGA2B, JDP2, LGALS1, LOXL1, LOXL2, LRRC15, MAFB, MAGEB1, METRNL, MMP14, MMP2, MMP9, MS4A13,
MSANTD3, MXRA8, NANOS3, NLRP9, NR6A1, OCSTAMP, OLFML2B, OR11L1, P3H1, P3H3, P4HA3, PAGE2B, PAGE5, PANX3, PCOLCE, PDGFRB, PHTF2, PLEKHO1, PLXDC1, POSTN, PPIP5K2, PRRX1, RAB3IL1, RALA, RCN3,
RGS3, RNF17, RPL10L, RTL3, RUNX2, RYR3, SERPINH1, SH3PXD2B, SIGLEC15, SLC35F4, SPHK1, TBPL2, TEX29, TICAM2, TM4SF19, TMEM119, TMEM244, TRAM2, TWIST1, WNK3, ZNF534, ZNF560, ZNF705A, ZNF705B, ZNF705D
